neck muscle
Mus musculus, Alliance of Genome Resources curated wild-type expression

Identifier: EMAPA:36050
Parent terms: is a skeletal muscle; is a craniocervical region muscle; part of neck
Child terms with annotated genes: pharynx skeletal muscle (4); larynx muscle (3)
Aspect: anatomical structure

Genes expressed here (17):
- Ankrd1 (ankyrin repeat domain 1): (TS23, RNA in situ) PMID:9382869
- Chrna1 (cholinergic receptor nicotinic alpha 1 subunit): (TS22, RNA in situ) PMID:18252226
- Chrnb1 (cholinergic receptor nicotinic beta 1 subunit): (TS22, RNA in situ) PMID:18252226
- Chrnd (cholinergic receptor, nicotinic, delta polypeptide): (TS22, RNA in situ) PMID:18252226
- Chrng (cholinergic receptor, nicotinic, gamma polypeptide): (TS22, RNA in situ) PMID:16826520; (TS22, RNA in situ) PMID:18252226
- Col25a1 (collagen, type XXV, alpha 1): (TS27, RT-PCR) PMID:36347940; (TS28, RT-PCR) PMID:36347940
- Csrp3 (cysteine and glycine-rich protein 3): (TS23, RNA in situ) PMID:9382869; (TS25, RNA in situ) PMID:9382869
- E2f1 (E2F transcription factor 1): (TS25, RNA in situ) PMID:8788032; (TS26, RNA in situ) PMID:8788032; 2 more
- Hmga2 (high mobility group AT-hook 2): (TS22, RNA in situ) PMID:9824208
- Magel2 (MAGE family member L2): (TS22, RNA in situ) PMID:27436578
- Nes (nestin): (TS22, immunohistochemistry) PMID:12480135
- Prkaca (protein kinase, cAMP dependent, catalytic, alpha): (TS22, RNA in situ) PMID:8794865; (TS24, RNA in situ) PMID:8794865
- Prkar1a (protein kinase, cAMP dependent regulatory, type I, alpha): (TS22, RNA in situ) PMID:8794865; (TS24, RNA in situ) PMID:8794865
- Prkd3 (protein kinase D3): (TS24, immunohistochemistry) PMID:18439271
- Rapsn (receptor-associated protein of the synapse): (TS22, RNA in situ) PMID:18252226
- Slk (STE20-like kinase): (TS22, immunohistochemistry) PMID:12480135
- Tead4 (TEA domain family member 4): (TS23, RNA in situ) PMID:8702974

Further genes annotated to more specific terms (7):
Axl, B3galt2, Gabbr1, Mstn, Myod1, Pitx2, Rapgef5
